# cellular response to calcium ion

Organism: Macaca mulatta
Source: Gene Ontology annotations
Aspect: biological process
Evidence codes: IBA biological aspect of ancestor; IEA electronic annotation; ISS sequence or structural similarity

Any process that results in a change in state or activity of a cell (in terms of movement, secretion, enzyme production, gene expression, etc.) as a result of a calcium ion stimulus.

Genes annotated directly (4):
- AKR1C1 (aldo-keto reductase family 1, member C1 (dihydrodiol dehydrogenase 1; 20-alpha (3-alpha)-hydroxysteroid dehydrogenase)): involved in, ISS
- CPNE2 (copine 2): involved in, IEA; IBA
- CPNE3 (copine 3): involved in, IEA; IBA
- CPNE7 (copine 7): involved in, IBA; IEA

Genes annotated directly: involved in, IEA (38):
- ACER1 (alkaline ceramidase 1)
- ADD1 (adducin 1)
- ALOX15 (arachidonate 15-lipoxygenase)
- ALOX5AP (arachidonate 5-lipoxygenase activating protein)
- BRAF (B-Raf proto-oncogene, serine/threonine kinase)
- CAPN3 (calpain 3)
- CARF (calcium responsive transcription factor)
- CHP2 (calcineurin like EF-hand protein 2)
- CLIC4 (chloride intracellular channel 4)
- CRHBP (corticotropin releasing hormone binding protein)
- ECT2 (epithelial cell transforming 2)
- GUCA1C (guanylate cyclase activator 1C)
- HPCA (hippocalcin)
- IQGAP1 (IQ motif containing GTPase activating protein 1)
- ITPKA (inositol-trisphosphate 3-kinase A)
- ITPKB (inositol-trisphosphate 3-kinase B)
- ITPKC (inositol-trisphosphate 3-kinase C)
- KCNH1 (potassium voltage-gated channel subfamily H member 1)
- LGMN (legumain)
- LOC711440 (aldo-keto reductase family 1 member C3)
- MCOLN1 (mucolipin TRP cation channel 1)
- MEF2A (myocyte enhancer factor 2A)
- MICU1 (mitochondrial calcium uptake 1)
- MICU2 (mitochondrial calcium uptake 2)
- MICU3 (mitochondrial calcium uptake family member 3)
- NEUROD2 (neuronal differentiation 2)
- PLCG2 (phospholipase C gamma 2)
- PRKAA1 (protein kinase AMP-activated catalytic subunit alpha 1)
- PRKAA2 (protein kinase AMP-activated catalytic subunit alpha 2)
- RASA4B (RAS p21 protein activator 4B)
- RASAL1 (RAS protein activator like 1)
- RASGRP2 (RAS guanyl releasing protein 2)
- SCN5A (sodium voltage-gated channel alpha subunit 5)
- SLC25A24 (solute carrier family 25 member 24)
- SMPD1 (sphingomyelin phosphodiesterase 1)
- TRPM2 (transient receptor potential cation channel subfamily M member 2)
- TUBA4A (tubulin alpha 4a)
- WNT5A (Wnt family member 5A)

Genes annotated directly: involved in, IBA (4):
- ADGRV1 (adhesion G protein-coupled receptor V1)
- CPNE6 (copine 6)
- CPNE8 (copine 8)
- CPNE9 (copine family member 9)

Identifier: GO:0071277
Synonyms: cellular response to Ca2+ ion
Parent terms: is a response to calcium ion; is a cellular response to metal ion
